Gene list: pigment granule
Species: Homo sapiens
Database: Harmonizome dataset GO Cellular Component Annotations 2025
Description: A small, subcellular membrane-bounded vesicle containing pigment and/or pigment precursor molecules. Pigment granule biogenesis is poorly understood, as pigment granules are derived from multiple sources including the endoplasmic reticulum, coated vesicles, lysosomes, and endosomes. (Gene Ontology, GO_0048770)
Link: http://amigo.geneontology.org/amigo/term/GO:0048770
Set type: cellular component
Association: gene-cellular component associations from curated gene annotations
Measurement: association by literature curation

Genes (25):
RAB9A, APOE, MLANA, ITGB3, MREG, SYTL2, RAB17, HPS4, GPR143, TYRP1, MYO5A, TYR, RAB27B, MFSD12, RAB38, GCHFR, TMEM33, DCT, CTNS, RAB29, SYTL1, RAB27A, PMEL, SGSM2, RAB32
